Transcription factor: Mef2 (Myocyte enhancer factor 2)
Organism: Drosophila melanogaster
Source: TFLink, small- and large-scale evidence

Targets (14):
- TpnC41C (Troponin C at 41C)
- lbe (ladybird early)
- wupA (wings up A)
- Mef2 (Myocyte enhancer factor 2)
- Dro (Drosocin)
- Mtk (Metchnikowin)
- betaTub60D (beta-Tubulin at 60D)
- meso18E (meso18E)
- sls (sallimus)
- fz2 (frizzled 2)
- Tg (Transglutaminase)
- Tm2 (Tropomyosin 2)
- sing (singles bar)
- Act57B (Actin 57B)
